# dsc-1 (Homeobox protein dsc-1)

Organism: Caenorhabditis elegans
Source: GTRD 18.06
Method: at least one ChIP-seq meta-cluster of the factor in the promoter, -1000 to +100 bp from the transcription start site

Bound genes (1677):
21ur-1011, 21ur-10255, 21ur-10291, 21ur-10398, 21ur-10407, 21ur-10423, 21ur-10433, 21ur-10471, 21ur-10547, 21ur-10581, 21ur-10608, 21ur-10705, 21ur-10710, 21ur-10732, 21ur-10742, 21ur-10878, 21ur-10890, 21ur-10927, 21ur-1107, 21ur-11480, 21ur-11489, 21ur-11542, 21ur-11543, 21ur-11549, 21ur-116,
21ur-1199, 21ur-12, 21ur-12119, 21ur-12272, 21ur-12279, 21ur-12530, 21ur-1261, 21ur-12705, 21ur-12807, 21ur-13012, 21ur-1314, 21ur-13163, 21ur-13185, 21ur-13310, 21ur-13316, 21ur-13356, 21ur-1342, 21ur-13544, 21ur-1359, 21ur-13616, 21ur-13652, 21ur-13751, 21ur-138, 21ur-14027, 21ur-14090,
21ur-14140, 21ur-14312, 21ur-14318, 21ur-14492, 21ur-14552, 21ur-14858, 21ur-14949, 21ur-15008, 21ur-15150, 21ur-15210, 21ur-15445, 21ur-15601, 21ur-15670, 21ur-1644, 21ur-1645, 21ur-1737, 21ur-1804, 21ur-1908, 21ur-2136, 21ur-227, 21ur-2361, 21ur-2417, 21ur-2519, 21ur-270, 21ur-2830,
21ur-3019, 21ur-3647, 21ur-4024, 21ur-4225, 21ur-4549, 21ur-4977, 21ur-5430, 21ur-5629, 21ur-5824, 21ur-5895, 21ur-5899, 21ur-5963, 21ur-6040, 21ur-6078, 21ur-6118, 21ur-615, 21ur-6284, 21ur-6505, 21ur-6510, 21ur-6661, 21ur-699, 21ur-7304, 21ur-7476, 21ur-7706, 21ur-7729,
21ur-8076, 21ur-8324, 21ur-8327, 21ur-844, 21ur-8703, 21ur-8835, 21ur-8870, 21ur-8889, 21ur-8961, 21ur-9015, 21ur-9098, 21ur-9225, 21ur-9282, 21ur-9309, 21ur-9394, 21ur-9436, 21ur-944, 21ur-9650, 21ur-967, 21ur-9705, 21ur-9888, 21ur-9939, 21ur-9975, abcf-2, acin-1,
acl-1, acs-19, acy-1, adm-4, adr-1, aexr-3, agl-1, ags-3, agt-2, AH9.7, ahsa-1, ain-1, ajm-1, aka-1, akap-17A, algn-14, algn-5, anr-25, ant-1.1, apb-1, aps-1, arcp-1, ari-1.2, arrd-4, arv-1,
arx-3, asb-2, ash-2, atad-3, atf-4, atf-6, atg-16.1, athp-1, atp-1, atp-2, atp-3, atp-5, atx-2, azin-1, B0035.15, B0035.19, B0205.9, B0207.2, B0212.t1, B0285.3, B0285.t1, B0350.67, B0350.80, B0393.10, B0393.12,
B0403.3, B0403.8, B0432.10, B0457.4, B0464.6, B0464.9, B0511.17, B0546.4, bag-1, bath-36, bcl-7, bet-2, bgal-1, bli-6, bmy-1, bop-1, bra-1, brc-1, btf-1, C01B10.9, C01B9.6, C01G10.7, C01H6.10, C01H6.3, C01H6.4,
C02B4.11, C03B1.16, C04A11.t1, C04A2.11, C04A2.t1, C04C11.8, C04E7.7, C04E7.t1, C05B10.19, C05C9.8, C05C9.9, C05D2.13, C05G6.t1, C06A1.9, C06A5.3, C06B3.6, C06B3.7, C06G1.t1, C06H2.9, C07A9.14, C07H6.2, C08D8.3, C08D8.6, C08F8.13, C08F8.9,
C09G1.2, C09H10.11, C09H10.13, C10C6.8, C10F3.15, C11D2.4, C11E4.10, C12D12.10, C12D12.3, C12D12.7, C12D8.21, C13C12.4, C13G3.6, C13G3.8, C14A11.9, C14B9.13, C14B9.t2, C14C10.8, C14F11.14, C14F11.33, C14F5.10, C14F5.11, C15C6.3, C16A3.11, C16A3.15,
C16B8.4, C16B8.9, C16B8.t2, C16B8.t3, C16C10.4, C16C2.6, C16C2.8, C16D9.10, C16D9.11, C16D9.13, C17C3.22, C17C3.23, C17G10.14, C17H12.32, C17H12.35, C18A11.13, C18A11.t1, C18A11.t2, C18A3.12, C18A3.14, C18D11.3, C18E9.5, C18H7.16, C23G10.7, C24A11.12,
C24G6.10, C24G6.12, C24H11.13, C24H11.2, C24H11.t1, C24H12.4, C25A1.17, C25E10.17, C26B2.7, C26C6.12, C26D10.4, C27C12.1, C27C12.4, C27F2.9, C27H5.9, C27H6.5, C28A5.7, C28G1.2, C28G1.9, C28G1.t1, C29F7.t2, C30C11.14, C30E1.9, C31E10.5, C31E10.6,
C31H2.13, C31H2.6, C32D5.11, C32D5.18, C33D3.5, C33G3.12, C33G3.t2, C34B4.14, C34B7.1, C34C12.2, C34C12.8, C34D1.4, C34E10.10, C34G6.13, C34H3.15, C36E6.2, C36E8.11, C37A2.8, C37A2.t1, C37H5.13, C38C6.9, C38C6.t1, C39D10.15, C40H5.13, C40H5.t1,
C42D8.14, C42D8.t1, C43G2.30, C43G2.t1, C44C11.t1, C45G9.11, C45G9.2, C46C11.3, C46C2.8, C46F11.6, C46G7.110, C46H11.6, C47E8.4, C47G2.3, C48C5.6, C48C5.t1, C49A9.10, C50B6.3, C50F4.4, C51F7.3, C51F7.4, C52B9.14, C52E4.14, C52E4.8, C52G5.t1,
C53C7.t1, C53C7.t2, C53D6.5, C54C6.9, C54E4.10, C56A3.4, C56A3.5, C56G3.4, cal-3, calm-1, calu-2, camt-1, cap-2, cav-2, cbp-1, cct-1, cct-8, ccz-1, cdc-25.2, cdc-48.1, cdc-6, cdh-4, cdk-9, cebp-1, ced-5,
ced-9, cee-1, ceh-20, ceh-36, ceh-38, ceh-54, ceph-41, cept-1, cept-2, cert-1, cest-5.1, cey-1, cgh-1, clc-27, clc-3, clec-91, clh-5, clik-1, clik-3, cls-2, clsp-1, clu-1, cmk-1, cmtr-1, cnb-1,
cng-3, cnk-1, coa-3, cof-2, cogc-3, cogc-4, col-148, col-185, col-38, col-63, col-71, col-72, copz-1, cox-14, cox-4, cox-5A, cox-5B, cox-6B, cpf-2, cpn-3, cpr-9, cpt-2, cpz-1, crt-1, csn-1,
ctf-4, cul-4, cup-14, cutl-29, cwf-19L1, cyc-2.1, cyn-1, cyn-10, cyn-3, cyn-4, cyn-7, cyp-33C12, D1046.10, D1046.11, D1046.16, D1046.6, D1046.t1, D2007.1, daf-19, daf-3, dagl-2, dbt-1, dcp-66, dct-8, ddo-2,
ddp-1, dgk-3, dhhc-14, dhhc-4, dip-2, DL2.1, DL2.2, dlc-1, dnc-2, dnj-1, dnj-13, dnj-14, dnj-19, dnj-28, dnj-29, dnj-9, dnsn-1, dot-1.1, dpm-3, dpy-23, drr-2, dsh-1, E02A10.6, E02D9.1, E02H1.1,
E04F6.6, eak-7, ears-2, eat-16, ech-5, ecps-1, eef-1A.1, eef-1A.2, eef-1G, eef-2, eel-1, eelo-2, efl-1, egg-5, egl-23, egl-30, eif-2Bdelta, eif-3.B, eif-3.C, eif-3.E, ekl-4, ekl-6, elo-1, elof-1, emb-1,
enee-1, enpl-1, enu-3.1, epg-6, epg-7, epg-8, ergi-3, erh-1, exoc-7, exos-9, F01D4.5, F01D5.12, F01D5.14, F01E11.8, F01E11.9, F01F1.11, F01F1.3, F01G12.11, F01G4.4, F01G4.6, F02C12.3, F02D10.11, F02D10.12, F02D10.14, F02D10.t2,
F02E11.7, F02E9.5, F07C6.5, F07H5.3, F08B1.8, F08B6.1, F08G2.13, F08G2.5, F09C12.14, F09C8.2, F09E5.11, F09E5.18, F09E5.3, F09E5.9, F09F9.15, F09F9.5, F09F9.8, F10E9.11, F10E9.4, F10E9.5, F10E9.7, F11E6.10, F13A7.14, F13H8.2, F15C11.4,
F16H9.6, F17C11.15, F17C8.10, F17C8.3, F17E5.2, F19C6.11, F19C6.2, F19C7.8, F21C10.3, F22B3.18, F22D6.14, F22G12.t1, F23A7.t1, F23D12.7, F25B4.16, F25B4.4, F25D1.11, F25E5.8, F25G6.17, F25G6.9, F25H10.3, F25H10.4, F25H2.15, F25H9.7, F26A3.4,
F26D10.23, F26D11.17, F26E4.14, F26E4.16, F26F2.7, F26F4.14, F26F4.9, F26G1.1, F27C1.16, F27C1.17, F27C1.2, F27D4.4, F27D4.7, F28B12.1, F28D1.13, F28F8.11, F28F9.8, F29A7.3, F29A7.6, F29B9.11, F29C4.12, F29C4.t1, F29G9.10, F30H5.4, F31A3.3,
F31A3.6, F31D4.2, F31E8.14, F31E8.8, F31F7.5, F31F7.6, F32A11.1, F32A6.12, F32A6.t1, F32B5.9, F32D1.3, F32D8.13, F32D8.14, F32D8.5, F33C8.4, F33C8.7, F33C8.8, F33C8.9, F33G12.t1, F35A5.8, F35B3.7, F35D11.1, F35D11.4, F36A2.7, F36A2.9,
F36F2.2, F36F2.8, F36H1.13, F37A4.10, F37F2.2, F37F2.4, F38E11.10, F38E11.9, F38E9.8, F38G1.t2, F39B2.14, F39G3.3, F40B5.2, F40F11.3, F40F11.5, F40F11.6, F41B4.1, F41D9.t3, F41E6.7, F41G3.5, F41G4.11, F42C5.14, F42C5.16, F42D1.12, F44A2.10,
F44A2.t1, F44E5.4, F44E5.5, F44E7.17, F44E7.4, F44E7.9, F45D3.3, F46F2.9, F46G11.18, F46G11.4, F46H5.2, F46H5.9, F47E1.13, F47E1.t1, F47G6.t1, F48A11.4, F48C5.3, F48C5.5, F48C5.7, F49C5.3, F49C5.t1, F49D11.12, F49D11.13, F49D11.t1, F49D11.t2,
F49H12.4, F52C12.2, F52D10.10, F53A9.12, F53B7.8, F53C3.6, F53F10.7, F53F8.5, F53H4.6, F54C9.12, F54C9.14, F54C9.16, F54C9.17, F54D11.4, F54D5.18, F54D5.22, F54D5.9, F54E7.10, F54E7.11, F55A11.10, F55A11.11, F55A11.13, F55A11.6, F55B12.11, F55C10.8,
F55E10.11, F55G7.1, F55G7.6, F55G7.t2, F56A8.10, F56B3.11, F56C3.t1, F56F3.10, F56F3.11, F56G4.6, F56H11.11, F57A10.2, F57A8.1, F57F4.7, F57F5.7, F57F5.t1, F58D5.t1, F58G1.11, F59C12.10, F59C12.11, F59C12.9, F59C12.t3, F59C6.15, F59C6.17, F59C6.18,
F59C6.19, F59D12.9, F59F5.9, famh-136, fath-1, fbxa-141, fbxa-90, fbxb-114, fbxb-58, fbxb-85, fbxc-53, fbxl-1, fbxl-2, fce-2, fib-1, fkb-1, fkb-6, fkh-9, fld-1, frm-2, frpr-15, fubl-2, fust-1, gcn-2, gcy-29,
gcy-33, gfi-3, gfm-1, glb-14, glb-26, glb-27, glb-3, glel-1, glit-1, gly-5, gly-9, gmps-1, gob-1, gpap-1, gplb-1, grk-1, gskl-1, gst-27, gtnt-52, gtsf-1, H01A20.4, H01G02.11, H03A11.6, H04D03.5, H06A10.3,
H06A10.t1, H10D18.5, H12D21.9, H14A12.9, H35N09.4, H35N09.t2, H38K22.8, H41C03.3, hach-1, haf-3, hat-1, hel-1, hen-1, hex-3, hgap-2, his-24, his-37, hmg-11, hmgs-1, hot-5, hpo-28, hpr-17, hpr-9, hrpa-1, hrpf-2,
hrpk-1, hrpr-1, hrpu-1, hrpu-2, hsp-1, hsp-110, hsp-12.6, hsp-3, hsp-60, hsp-90, hsr-9, hst-2, htz-1, hxk-2, idhb-1, ifet-1, iff-2, ift-43, ift-81, ikb-1, ilys-5, ima-2, immt-1, imp-2, impt-1,
ins-14, ins-18, ins-39, intk-1, ints-4, ipla-6, isp-1, ist-1, itr-1, jmjc-1, jmjd-1.2, jmjd-3.1, jmjd-4, K01A12.2, K01A6.21, K01G5.10, K02A4.4, K02A4.9, K02A4.t1, K02B9.6, K02B9.9, K02H8.6, K03C7.13, K04G7.1, K05C4.2,
K06A4.13, K06A4.2, K06A4.t1, K07A1.20, K07C10.2, K07C10.6, K07C11.8, K07C5.11, K07C5.13, K07C5.3, K07D4.2, K08D12.3, K08E5.7, K08E7.11, K08E7.12, K08E7.t1, K08F11.7, K09A11.t1, K09A9.11, K09F5.8, K09H11.6, K10D2.5, K10D6.4, K11D2.4, K11E4.10,
K11E4.7, K11E4.9, K11E4.t6, K11H12.t1, K11H3.11, K11H3.9, K11H3.t2, kars-1, kat-1, kbp-4, kel-1, kin-4, klp-11, klp-13, kqt-1, kvs-3, larp-1, lcmt-1, ldp-1, let-2, let-526, lgc-30, lig-4, lin-28, lin-45,
lin-46, lin-53, lin-54, lin-66, lin-7, lin-9, linc-118, linc-124, linc-147, linc-78, linc-81, linc-92, lmbr-1, lmtr-3, lpd-9, lron-10, lron-7, lrpr-1, lst-5, lst-6, lurp-1, M01E5.8, M01E5.t1, M01G4.3, M02B7.2,
M02F4.12, M02F4.t1, M02F4.t2, M03C11.3, M106.6, M110.10, M110.13, M163.11, M163.14, M163.19, M163.20, M57.t1, maa-1, mab-5, madd-3, malt-1, manf-1, mans-3, maph-9, mcm-10, mcm-4, mcrs-1, mdf-2, mdt-19, mdt-26,
mdt-9, meic-1, mekk-3, mes-2, metl-1, mev-1, mex-1, mff-2, mib-1, mics-1, micu-1, micu-3, mif-4, mig-14, mig-38, mig-5, mir-1820, mir-354, mir-4806, mir-53, mir-5549, mir-5595, mir-791, mir-90, misc-1,
miz-1, mls-1, mma-1, mog-4, mppb-1, mrck-1, mrg-1, mrpl-12, mrpl-28, mrpl-47, mrpl-49, mrpl-55, mrpr-1, mrps-16, mrps-21, mrps-28, mrps-35, mrps-7, mrt-2, mtcu-2, mtm-5, mup-2, mut-15, nars-1, nasp-2,
ncs-3, ndab-2, ndk-1, ndua-2, ndua-5, ndua-8, ndub-8, nduc-2, nduf-11, nduf-2.2, nduf-6, ndus-8, nduv-3, ndx-6, nex-4, nfx-1, ngat-1, nhl-2, nhr-13, nhr-142, nhr-159, nhr-167, nhr-188, nhr-189, nhr-196,
nhr-198, nhr-201, nhr-214, nhr-215, nhr-252, nhr-253, nhr-26, nhr-47, nhr-48, nhr-68, nhr-87, nhr-9, nimk-1, nmad-1, nmat-2, noca-1, nol-56, nol-58, nosr-1, npp-13, npp-20, npp-3, npp-6, npp-8, npr-18,
npr-23, npr-8, nra-2, nrde-2, nrf-5, nsf-1, nspc-17, nspf-1, ntl-11, ntl-2.1, nuo-1, nurf-1, otub-2, pabp-2, pafo-1, paqr-1, par-2, par-3, pash-1, pat-10, pbrm-1, pbs-1, pcn-1, pcrg-1, pde-12,
pdhk-2, pdi-3, pdi-6, pdtf-1, perm-3, pfd-1, pfd-5, pfd-6, pfs-2, phb-2, phf-14, phm-2, pifk-1A, pig-1, pigu-1, pin-2, pinn-1, pir-2, pkhm-2, plrg-1, pmk-2, pmlr-1, pms-2, ppcd-1, ppgn-1,
pph-4.1, ppk-3, ppm-1.A, ppm-1.G, ppm-2, pptr-2, pqbp-1.2, pqn-20, pqn-39, pqn-51, pqn-59, pqn-71, pqn-80, pqn-87, prp-19, prp-40, ptp-1, puf-9, R01E6.13, R01H5.2, R01H5.t1, R02F2.1, R04B3.t2, R04D3.t2, R04D3.t3,
R06C1.4, R07E5.16, R107.5, R10E11.10, R10E4.1, R11.t1, R11.t2, R11.t3, R12C12.12, R12C12.13, R12C12.6, R12C12.8, R12E2.13, R12E2.18, R13H7.19, R144.16, R151.11, R151.12, R160.11, R166.2, R186.3, R186.8, rab-18, rab-5, rab-7,
ran-5, rbc-2, rbf-1, rbg-3, rbm-25, rbm-39, rbm-7, rbr-2, rde-2, rde-4, rde-8, reps-1, rfc-4, rft-2, rga-4, rgs-2, rgs-3, rheb-1, rib-1, ric-19, ric-3, rict-1, rme-4, rnf-121, rocf-1,
romo-1, rpa-2, rpb-11, rpl-11.2, rpl-12, rpl-18, rpl-18A, rpl-23A.2, rpl-28, rpl-3, rpl-35, rpl-36, rpl-36A, rpl-37A, rpl-38, rpl-41.2, rpl-5, rpl-6, rpl-7A, rplp-2.1, rpn-11, rpn-2, rpn-3, rpr-1, rps-12,
rps-13, rps-14, rps-15, rps-19, rps-20, rps-21, rps-23, rps-24, rps-26, rps-28, rps-3A, rps-4, rpsa-1, rpt-2, rsa-2, rsl-24D1, rsp-1, rsp-2, rsp-5, rsp-6, rsr-1, rte-1, ruvb-2, sas-4, scc-2,
sco-1, scpr-1, sdc-2, sec-12, sec-15, sec-3, sec-61.B, sec-61.G, sel-10, serp-1.1, set-16, set-2, set-21, set-26, set-4, sftb-1, sgn-1, simr-1, sip-1, ska-1, ska-3, skih-2, slrp-1, sls-2.1, sls-2.2,
sls-2.4, sls-2.8, sls-2.9, sluh-7, sly-1, smc-3, smg-8, smr-1, smrd-1, sms-2, snr-3, snr-4, snrp-3, snt-1, snt-6, sop-2, sop-3, sor-3, sorf-1, spas-1, spcs-2, spd-1, spd-5, spe-39, spig-16,
spig-18, spig-7, spk-1, spn-4, spp-15, sprr-2, sqd-1, sra-2, srd-12, sre-23, srh-16, srh-269, sri-5, srj-21, srj-22, srpa-68, srpr-2.2, srsx-5, srtx-1, srx-15, srx-2, ssup-72, sti-1, sto-4, suco-1,
sup-18, sup-35, sup-6, sup-7, sup-9, supr-1, sur-6, sws-1, swsn-3, swsn-6, syd-2, syf-2, syf-3, sym-3, sym-4, symk-1, syx-3, szy-20, T01C8.9, T02E1.9, T03E6.13, T03E6.t1, T03F7.11, T03F7.14, T03F7.8,
T03G11.19, T03G6.t1, T04A8.17, T04C12.8, T04C9.10, T04D3.t4, T04G9.6, T05A12.7, T05A7.6, T06D8.11, T06D8.13, T06D8.17, T06E8.2, T06E8.4, T06H11.17, T06H11.18, T06H11.t2, T07E3.4, T07F10.3, T08B6.64, T09B4.16, T09F3.4, T10B10.11, T11F9.29, T12A7.2,
T13C5.6, T14B1.4, T14B4.17, T14F9.13, T14F9.t1, T14G11.1, T15B12.t1, T19A6.1, T19B4.8, T19B4.9, T21B4.18, T21B4.19, T21B4.t1, T22A3.11, T22A3.t1, T22E5.10, T22F7.t1, T23E1.6, T23F1.8, T23F1.9, T23F1.t2, T23F2.10, T23G11.11, T23G11.12, T23G4.127,
T24D8.12, T24H10.1, T26A5.10, T26A8.6, T26C11.t1, T26G10.1, T26H10.5, T26H10.9, T27A1.1, T27A3.12, T27A3.9, T27B1.7, T27E9.2, T27F7.11, T28B11.1, T28B11.14, T28B11.17, T28B11.18, T28B4.14, T28B4.t1, T28C12.8, T28D6.10, T28D6.13, T28D6.15, T28F2.2,
taf-12, taf-4, taf-6.2, tag-124, tag-131, tag-275, tag-280, tag-281, tag-322, tag-340, tag-65, tasp-1, tba-2, tbc-14, teg-1, tent-5, tes-1, tftc-1, thoc-5, tif-1A, tim-1, timm-17B.1, tir-1, tmed-10, tmem-107,
tmem-184, tni-3, tomm-20, top-2, tos-1, tps-1, trap-3, trm-2A, trp-1, try-3, tsp-20, tsr-2, ttbk-8.2, ttc-37, ttc-7, ttll-4, ttr-10, tts-2, tub-2, tufm-2, twf-2, twk-14, txt-14, tyra-2, uba-2,
ubc-6, ubc-7, ubql-1, ubxn-2, ucr-2.1, ucr-2.2, ufd-3, uggt-1, unc-115, unc-27, unc-37, unc-5, unc-76, unc-85, unc-89, unc-9, uncp-18, usp-39, usp-4, vem-1, VF15C11L.1, VF15C11L.2, vha-9, vhp-1, vig-1,
vpr-1, vps-25, vps-36, vps-4, vps-45, vps-60, vps-72, W01D2.3, W01D2.7, W01D2.9, W01G7.4, W01H2.11, W02H5.11, W02H5.17, W02H5.2, W03A5.1, W03C9.11, W03C9.5, W03C9.9, W03C9.t1, W03F8.4, W03G11.t1, W03H9.2, W04C9.2, W04C9.4,
W04C9.6, W04D2.14, W04D2.4, W04D2.7, W05B10.7, W05B2.8, W05F2.4, W06B11.7, W06B11.9, W06F12.7, W06H8.10, W06H8.16, W06H8.5, W06H8.9, W07G1.15, W07G1.18, W07G1.20, W07G1.21, W08E12.7, W09C5.12, W09C5.9, W09D6.10, W09D6.t1, W09D6.t2, W09G10.t1,
wapl-1, WBGene00010429, WBGene00195249, wbp-4, wdr-46, wdr-48, wdr-62, wdr-83, wee-1.3, wip-1, wrb-1, wrm-1, wshc-4, wve-1, wwp-1, Y102E9.t1, Y105C5A.1268, Y105C5A.1272, Y106G6H.16, Y111B2A.25, Y15E3A.13, Y15E3A.8, Y17G7B.18, Y17G9B.5, Y18D10A.3,
Y18D10A.4, Y22D7AL.10, Y22D7AR.t1, Y24D9A.10, Y24D9A.9, Y25C1A.8, Y32B12B.2, Y34B4A.7, Y34D9A.3, Y37E11AL.3, Y37E11C.3, Y37E3.20, Y37E3.29, Y37F4.1, Y38A10A.10, Y38A10A.8, Y38E10A.22, Y38E10A.24, Y38E10A.t1, Y38F2AR.14, Y38F2AR.16, Y38H6C.21, Y39A1A.21, Y39A1A.22, Y39A1A.28,
Y39B6A.37, Y39B6A.43, Y39B6A.70, Y39B6A.t9, Y39G8B.2, Y41D4A.4, Y41D4A.6, Y41D4B.4, Y41E3.459, Y43B11AR.7, Y43F8C.22, Y46E12BL.2, Y47D3B.25, Y47G6A.36, Y48A6C.4, Y48G8AL.13, Y49F6B.2, Y50D4A.4, Y51A2D.28, Y51H7BR.9, Y51H7BR.t1, Y51H7C.7, Y52B11A.3, Y53F4B.47, Y53F4B.48,
Y54G11A.17, Y55F3AR.2, Y55F3BR.17, Y55F3BR.9, Y55F3C.9, Y57A10A.38, Y57G11C.3, Y57G7A.11, Y59A8B.37, Y59E1B.5, Y59E1B.t2, Y61A9LA.10, Y62E10A.20, Y62F5A.12, Y62H9A.14, Y65B4BR.10, Y67A10A.14, Y67H2A.2, Y69A2AR.41, Y69A2AR.t2, Y69H2.17, Y71F9AL.21, Y71F9AL.7, Y71F9AM.7, Y71G12B.35,
Y71G12B.37, Y71G12B.44, Y71H2AM.20, Y71H2AM.3, Y71H9A.9, Y73B6BL.29, Y75B12B.16, Y75B8A.23, Y75B8A.31, Y75B8A.59, Y81G3A.1, Y82E9BR.27, Y82E9BR.3, Y82E9BR.30, Y87G2A.1, Y87G2A.18, Y87G2A.25, Y94H6A.3, ZC123.t1, ZC13.11, ZC247.6, ZC477.3, ZC64.5, zfh-2, zfp-1,
zfp-3, zip-4, zipt-11, zipt-9, ZK121.2, ZK1236.9, ZK265.10, ZK265.11, ZK418.10, ZK418.2, ZK484.10, ZK484.9, ZK563.11, ZK563.8, ZK563.t1, ZK593.13, ZK593.14, ZK673.11, ZK682.7, ZK721.6, ZK829.13, ZK829.7, ZK970.10, ZK994.7, ZK994.t2,
zwl-1, zyg-8
